18704457-Table2
Homo sapiens, Harmonizome dataset GeneSigDB Published Gene Signatures

Study: PMID:18704457
Link: http://genesigdb.org/genesigdb/signaturedetail.jsp?signatureId=18704457-Table2
Set type: PubMedID
Association: gene-PubMedID associations by PubMedID of publication reporting gene signature
Measurement: association by data aggregation

Genes (88):
- NFATC1 (nuclear factor of activated T cells 1)
- TBC1D5 (TBC1 domain family member 5)
- ENC1 (ectodermal-neural cortex 1)
- MAGI1 (membrane associated guanylate kinase, WW and PDZ domain containing 1)
- MED17 (mediator complex subunit 17)
- HNF4G (hepatocyte nuclear factor 4 gamma)
- KLRC2 (killer cell lectin like receptor C2)
- ZBTB18 (zinc finger and BTB domain containing 18)
- CPT1B (carnitine palmitoyltransferase 1B)
- ANXA10 (annexin A10)
- APBB3 (amyloid beta precursor protein binding family B member 3)
- RBP1 (retinol binding protein 1)
- GAS6 (growth arrest specific 6)
- NAV3 (neuron navigator 3)
- ZNF502 (zinc finger protein 502)
- IGFBP3 (insulin like growth factor binding protein 3)
- FST (follistatin)
- PAG1 (phosphoprotein membrane anchor with glycosphingolipid microdomains 1)
- KLRC3 (killer cell lectin like receptor C3)
- SEMA3C (semaphorin 3C)
- LMAN1 (lectin, mannose binding 1)
- KPNA3 (karyopherin subunit alpha 3)
- CTSC (cathepsin C)
- XIAP (X-linked inhibitor of apoptosis)
- APOBEC3G (apolipoprotein B mRNA editing enzyme catalytic subunit 3G)
- TUSC3 (tumor suppressor candidate 3)
- NANOS1 (nanos C2HC-type zinc finger 1)
- TWIST1 (twist family bHLH transcription factor 1)
- SLC18B1 (solute carrier family 18 member B1)
- CFC1 (cryptic, EGF-CFC family member 1)
- CLASP1 (cytoplasmic linker associated protein 1)
- VGLL3 (vestigial like family member 3)
- ZNF222 (zinc finger protein 222)
- HTR7 (5-hydroxytryptamine receptor 7)
- ALDH3A1 (aldehyde dehydrogenase 3 family member A1)
- THBS1 (thrombospondin 1)
- C4BPB (complement component 4 binding protein beta)
- PDE4B (phosphodiesterase 4B)
- LYPLAL1 (lysophospholipase like 1)
- WNT16 (Wnt family member 16)
- AP5Z1 (adaptor related protein complex 5 subunit zeta 1)
- GNG11 (G protein subunit gamma 11)
- ZNF587 (zinc finger protein 587)
- DBT (dihydrolipoamide branched chain transacylase E2)
- PCDH7 (protocadherin 7)
- ITGB8 (integrin subunit beta 8)
- PBX1 (PBX homeobox 1)
- MBNL1 (muscleblind like splicing regulator 1)
- XDH (xanthine dehydrogenase)
- FCGR3B (Fc gamma receptor IIIb)
- PDGFC (platelet derived growth factor C)
- SULT1A3 (sulfotransferase family 1A member 3)
- CTNNA2 (catenin alpha 2)
- CXCL8 (C-X-C motif chemokine ligand 8)
- EPC2 (enhancer of polycomb 2)
- SPRY4 (sprouty RTK signaling antagonist 4)
- TGFBI (transforming growth factor beta induced)
- TNIK (TRAF2 and NCK interacting kinase)
- HEPH (hephaestin)
- CYP4F11 (cytochrome P450 family 4 subfamily F member 11)
- PKIB (cAMP-dependent protein kinase inhibitor beta)
- DMD (dystrophin)
- HS3ST3B1 (heparan sulfate-glucosamine 3-sulfotransferase 3B1)
- BTN1A1 (butyrophilin subfamily 1 member A1)
- ARID3B (AT-rich interaction domain 3B)
- KRT14 (keratin 14)
- FLRT3 (fibronectin leucine rich transmembrane protein 3)
- ZNF236 (zinc finger protein 236)
- SLC2A3 (solute carrier family 2 member 3)
- CHD2 (chromodomain helicase DNA binding protein 2)
- CREB5 (cAMP responsive element binding protein 5)
- PTEN (phosphatase and tensin homolog)
- TRNT1 (tRNA nucleotidyl transferase 1)
- FBXO9 (F-box protein 9)
- SUGT1P3 (SUGT1 pseudogene 3)
- BTBD3 (BTB domain containing 3)
- NELFB (negative elongation factor complex member B)
- RASSF6 (Ras association domain family member 6)
- RAB4B (RAB4B, member RAS oncogene family)
- UGGT2 (UDP-glucose glycoprotein glucosyltransferase 2)
- ZNF804A (zinc finger protein 804A)
- PABPN1 (poly(A) binding protein nuclear 1)
- DGKB (diacylglycerol kinase beta)
- KLHL17 (kelch like family member 17)
- SELENOP (selenoprotein P)
- ADAM19 (ADAM metallopeptidase domain 19)
- DYRK1A (dual specificity tyrosine phosphorylation regulated kinase 1A)
- ARHGAP5 (Rho GTPase activating protein 5)
